Organism: Homo sapiens
Source: miEAA, GO Annotations indirect mature

microRNAs (107):
- hsa-miR-3187-3p
- hsa-miR-6858-3p
- hsa-miR-640
- hsa-miR-1185-2-3p
- hsa-miR-588
- hsa-miR-3911
- hsa-miR-23b-3p
- hsa-miR-20a-5p
- hsa-miR-7151-5p
- hsa-miR-6816-3p
- hsa-miR-148b-3p
- hsa-miR-764
- hsa-miR-627-3p
- hsa-miR-1297
- hsa-miR-4789-3p
- hsa-miR-3140-3p
- hsa-miR-6821-3p
- hsa-miR-1185-1-3p
- hsa-miR-329-3p
- hsa-miR-330-3p
- hsa-miR-371b-5p
- hsa-miR-548t-3p
- hsa-miR-4800-5p
- hsa-miR-129-5p
- hsa-miR-26a-5p
- hsa-miR-106b-5p
- hsa-miR-362-3p
- hsa-miR-7159-3p
- hsa-miR-33b-5p
- hsa-let-7e-5p
- hsa-miR-4435
- hsa-miR-1224-3p
- hsa-miR-6512-3p
- hsa-miR-1301-3p
- hsa-miR-4474-5p
- hsa-miR-500a-3p
- hsa-miR-8485
- hsa-miR-6849-3p
- hsa-miR-4656
- hsa-miR-4327
- hsa-miR-17-5p
- hsa-miR-4757-3p
- hsa-miR-93-5p
- hsa-miR-150-5p
- hsa-miR-378a-5p
- hsa-miR-3194-5p
- hsa-miR-4701-5p
- hsa-miR-587
- hsa-miR-1295b-5p
- hsa-let-7f-2-3p
- hsa-miR-4251
- hsa-miR-1238-3p
- hsa-miR-548f-3p
- hsa-miR-500b-3p
- hsa-miR-5011-5p
- hsa-miR-6790-3p
- hsa-miR-599
- hsa-miR-8064
- hsa-miR-580-3p
- hsa-miR-193b-3p
- hsa-miR-548a-3p
- hsa-miR-26a-1-3p
- hsa-miR-4695-3p
- hsa-miR-1277-5p
- hsa-miR-372-5p
- hsa-miR-648
- hsa-miR-6720-5p
- hsa-miR-371a-5p
- hsa-miR-8080
- hsa-miR-616-5p
- hsa-miR-4482-3p
- hsa-miR-670-3p
- hsa-miR-31-5p
- hsa-miR-548s
- hsa-miR-5195-5p
- hsa-miR-5697
- hsa-miR-519d-3p
- hsa-miR-3650
- hsa-miR-5582-3p
- hsa-miR-3138
- hsa-miR-548e-3p
- hsa-miR-3161
- hsa-miR-4446-3p
- hsa-miR-328-3p
- hsa-miR-19b-3p
- hsa-miR-3163
- hsa-miR-130b-3p
- hsa-miR-548az-3p
- hsa-miR-548ap-3p
- hsa-miR-4671-5p
- hsa-miR-548ar-3p
- hsa-miR-3188
- hsa-miR-548aa
- hsa-miR-296-3p
- hsa-miR-20b-5p
- hsa-miR-125a-3p
- hsa-miR-4302
- hsa-miR-6890-3p
- hsa-miR-4465
- hsa-miR-24-1-5p
- hsa-miR-3934-5p
- hsa-miR-26b-5p
- hsa-miR-373-5p
- hsa-miR-6778-3p
- hsa-miR-6787-3p
- hsa-miR-1912-3p
- hsa-miR-190a-3p

microRNA set: carboxylic acid binding (GO:0031406)
